beta-D-galactose catabolic process via UDP-galactose, Leloir pathway
Arabidopsis thaliana, Gene Ontology annotations

The chemical reactions and pathways resulting in the breakdown of beta-D-galactose, via the intermediate UDP-galactose.

Identifier: GO:0033499
Synonyms: galactose breakdown via UDP-galactose; galactose catabolism via UDP-galactose; galactose degradation via UDP-galactose; Leloir Pathway
Parent terms: is a galactose catabolic process; is a organophosphate metabolic process; is a carbohydrate derivative metabolic process
Aspect: biological process
Evidence codes: IBA biological aspect of ancestor

Genes annotated directly: involved in, IBA (4):
- AT3G01260 (Galactose mutarotase-like superfamily protein)
- AT3G17940 (Galactose mutarotase-like superfamily protein)
- AT5G15140 (Galactose mutarotase-like superfamily protein)
- AT3G47800 (Galactose mutarotase-like superfamily protein)
